Gene list: EPLC-272H
Species: Homo sapiens
Database: Harmonizome dataset Klijn et al., Nat. Biotechnol., 2015 Cell Line Gene Expression Profiles
Description: disease: carcinoma, epidermoid (Cell Line Ontology, CLO_0002942)
Set type: cell line
Association: gene-cell line associations by differential expression of gene across cell lines
Measurement: gene expression by RNA-seq

High expression (719):
CPSF4, FAM86C1P, ZSCAN25, TRAPPC14, POLR2J, ALKBH4, LOC100133315, LRTOMT, RNF121, DNAJC2, MCM7, ANAPC15, TAF6, POP7, LTO1, GNB2, TRIP6, LOC100630923, PRKRIP1, TRIM56, APOBEC3B, LAMTOR1, PPP1R35, ORC5, ZSCAN21,
NUMA1, ZNF394, ZNF655, PDAP1, ARPC1A, TESMIN, SAV1, MRPL21, IGHMBP2, APOBEC3A, OSBP2, CDC42EP1, COXFA4L3, IL18BP, PSMC2, PTCD1, MEPCE, SLC12A9, ZBED8L, EPHB4, FADD, MYEOV, MYO1B, PTGES2, CIZ1,
ARHGEF37, FBXL18, PTPRF, ATP5MF-PTCD1, PAK6, NADSYN1, SEM1, MIR4658, BIK, SMURF1, MKNK1-AS1, MKNK1, CUX1, ATP5MF, RELT, TRRAP, MAP3K9, LPAR2, COPS6, ARTN, HIVEP3, VPS50, ACTR1B, POLD3, SLC6A9,
IKBKE, POLR2J3, CDC20, GTPBP10, CILP2, RANGAP1, BUD31, PISD, PILRB, IFT22, TPCN2, MOB3C, MIR25, BAIAP2L1, KRT80, RPS6KA4, BCL2L2, XRRA1, LMTK2, SURF2, SRI, FHIP1A, LOC100505932, ANO1, CXCL16,
ARHGEF4, ZNF3, EXO5, TYMP, ZNHIT1, SCO2, CPT1A, CAP1, AP1S1, LRWD1, MOSPD3, CCND1, MYH16, ALOXE3, GIGYF1, SUN1, PPIE, NMB, B4GALT2, RLF, CDC25B, MICALL1, COL5A3, EIF4H, CTTN,
MUTYH, FIS1, PPFIA1, CLDN12, TNFAIP2, C3, ZKSCAN5, GLE1, CARD10, LAMTOR4, PPIF, ZDHHC12, NCAPH2, SLC2A6, DHCR7, CBX6, ANKIB1, COL17A1, SLC25A13, NDUFB7, TMEM243, SZT2, LOC100129216, PICK1, DDX31,
GMEB2, CATSPERZ, TICAM1, CIMAP1B, YWHAH-AS1, FANCG, MAGOH, STYXL1, NFKBIA, ZNF587B, PDZD2, RBM48, PAPPA, TOR1B, UCKL1, MRI1, ZGPAT, ARPC1B, HPS6, ARMC10, TMEM250, OGFR, FHDC1, CLMB, AP5Z1,
PMPCB, ADAM8, CLPB, TPD52L2, AKAP9, LMNB2, MED22, CLDN1, MCM5, CWF19L1, PMS2P1, SPOUT1, PRR34, SDC4, ASB6, MTERF1, CRCP, DDA1, DBF4, BRAT1, CDH3, KIF2C, MYO19, CDC45, ARAP1-AS2,
COX19, SBNO2, SOX15, ZNF324, HYI, SELENOO, B3GNT4, CCDC24, ACHE, HECTD3, GALR2, CORO6, PLAU, TBC1D22A, LOC100506499, COLGALT1, CDCA5, RBAK-RBAKDN, ZMYND15, JPH3, TBC1D10A, BID, CAVIN4, C10orf55, ORC1,
SUN2, NSFL1C, MRPS2, MIR93, MRTFA, MMS19, RNF169, LIF, COQ4, WFDC3, TPST1, RFC2, LRRC42, CHRM4, LIMS2, NSUN5, OLFML2A, GATAD1, AIMP2, MAPK8IP2, ZNF544, CFAP69, CDC42BPG, POLR2J2, TMEM132A,
ARAP1, UFSP1, SIRPB2, ZNF837, TUBB4B, NUBP1, S100A2, SLC31A2, CCDC71L, DISP2, HOMER3, IKBKE-AS1, LOC100287837, TBX1, AKAP8, TK1, TRADD, NFYC, TRIT1, PIGW, PRR5-ARHGAP8, FBXL15, ENDOG, NXN, LTBP2,
GCAT, NFKB2, INTS1, TMEM151A, PRR34-AS1, SLC2A4RG, SMPD5, TLCD3A, FOXJ3, JADE2, ZKSCAN1, PLOD3, HIKESHI, NEDD9, CFB, NDOR1, PDLIM1, ELFN2, C22orf23, CCDC9B, MAFK, NELFB, GEMIN4, ZMPSTE24, MATK,
MAVS, HELZ2, MUC12, TRAF2, SPAG1, RAB6A, PRKAR1B, DEPP1, LOC100289561, PAPLN, TJP2, PIM3, UBAC1, SPRYD3, GADD45A, COA4, INO80, BRI3, TBC1D2, SDHAF3, DPM2, SLC22A20P, MICAL3, ERCC3, NTMT1,
PTRH1, PSMG4, TPRA1, ARFRP1, TEDC1, PPDPF, MATN2, AGFG2, ETV7, USP43, ZC3H12A, SOX7, TNK1, TTLL12, FAM168A, TTC7A, DMAP1, UPF1, BICD2, TNIP1, PTPRN, PDGFB, PPP4R1, SLC43A3, DGCR2,
RPL35, APOBEC3F, HDAC10, GTF3C4, DENND2B, PRR5, CTPS1, RAD51, TSC22D4, DNAJB7, GNA15, IFFO2, PNCK, PELI3, SBF1, MEAK7, TP53TG1, TBL2, MSANTD3-TMEFF1, KTI12, IER3, STAP2, PARS2, HLA-F, RPS3,
BET1, ANK1, STK35, IRF1, PSMB7, NUDT1, ENTR1, SEC61B, PPP2R5B, CDH4, FOXK1, FPGS, CDK6, CYP1A1, SIN3B, DNAJC5, ANAPC2, MIGA2, MFSD2A, EED, MTFP1, INTS4, CFAP157, CRYBB2P1, GIPC1,
PES1, CHLSN, LGALS1, RAB3D, DNTTIP1, PACSIN3, FZR1, CELSR1, CDK9, PTGES, MIEF2, TRIM7, ZC3H7B, LOC100506411, SNRPB, FAM110A, LOC100132287, LIMK2, TSPO, MRM2, SCMH1, TTF1, TFAP2E, FADS3, RNF220,
TBC1D8, SLC8A2, JMJD1C-AS1, LOC100129484, JOSD1, MIR4435-2HG, RTCB, DOLPP1, MIR106B, FGGY, SNAPC4, ESS2, ENDOV, RPL12, WDR5, FLII, TRIOBP, MED8, ARHGEF17, SOD2, ZNF586, TOX4, PHF5A, SHANK3, ABITRAM,
MROH6, EFHD2, AFAP1L1, ZFAND2A, RTN4RL2, STIL, SSNA1, INAFM2, LOC493754, APOBEC3D, PPRC1, IL27RA, ZNHIT3, PRECSIT, DUS3L, SAPCD2, NAPRT, ABHD16B, MRPL41, ZSCAN22, DAB2IP, MT1F, IPO13, YWHAH, ZNF551,
TST, ERAP1, PEX26, HSPA12B, CACTIN, PROM2, KRIT1, LEMD2, TPGS1, CARINH, FAT2, GOLGA7B, EIF2B3, POLDIP3, SUGP1, PROSER2, TMEFF1, PPME1, CEP170B, THBS1, CYP51A1-AS1, ACD, WDR18, L2HGDH, TUBB6,
ZMYND19, SYTL3, USP1, PTPN12, UBE2C, MUC3B, HSPB1, HIP1R, ZNF488, SAT1, SLFNL1-AS1, AMZ1, FBXW5, DDR1, SUSD6, BORCS8, SNX8, EEFSEC, GLOD4, TRIM14, CYB5R2, ASCC2, LAMC2, ERCC6, PITPNB,
URGCP-MRPS24, PPT1, POLR3H, PPP1R26-AS1, ADRM1, PPP1R26, SLC25A25, RIN3, IQGAP3, SNORA50C, DPH7, CAPN1, AVPI1, SEC14L2, UBTD1, DDIT4, IFT25, AP1B1, TMCC3, NFYC-AS1, SLC12A4, OSBPL3, TSKU, DYNC2I2, QTRT1,
SDSL, LARGE2, CERCAM, YIPF1, TRIM17, CBX7, EEF1A2, PRPF6, MT1X, DUOX1, ZNF789, CARD9, YWHAG, DNAAF5, RPA3, EDF1, SFXN3, RRP7A, MRPS24, CAMKK1, DAGLB, PTGR1, MYO1E, UCKL1-AS1, MPST,
CROT, CEBPD, SLC25A41, KATNB1, CLIP1, INPPL1, SLC16A13, IGFBP3, LAMP3, SULF2, PI4K2A, MT2A, EXOSC1, LOC100507033, ALG2, CSGALNACT1, PLXNA1, OTUB1, MUC3A, INPP5E, MYSM1, CC2D1A, LOC100132240, GRB7, UNC13A,
ZFP64, PEX16, SRRT, RAB3IL1, BBLN, LRRC8A, PGLS, SHB, CACTIN-AS1, TAP2, ERO1A, TEF, MAPK8IP1, FUBP3, SQOR, SIVA1, PROSER2-AS1, USP35, VMA22, PATJ, ZFYVE19, MIF-AS1, LAMB3, L3MBTL2, MRPS16,
RBFOX3, TMEM184B, MIF, SLC35E1, CEBPB, APOL6, DNM1, GET4, RCE1, SLC2A12, SGSM3, ATG101, DNASE2, HUWE1, C6orf132, ZBTB43, RAD23A, BCAS4, LOC391322, TMEM223, ALDH1A3, NOTCH1, NDRG2, BCL7B, ERVK3-1,
LMF2, NOTCH3, ANXA1, RRP7BP, NUDT22, PSMF1, LRR1, GRIN1, DNAJC9, RPL31, DNAJB12, EBNA1BP2, SLC25A40, LYPD3, CNOT12, FAM133B, MAP3K20-AS1, NTN1, DUS4L, FKBP15, COL27A1, MED27, MCAT, WWC1, NEU3,
WDR20, RPS5, CHKB-DT, TAB1, TAF1D, STXBP2, ANXA7, CCDC85C, REXO1, BMS1, RASGRF2, POLE3, ABR, STAG3L4, YTHDF1, DOLK, RRP12, SBDS, NUP188, ARHGAP45, HMG20B, OSR2, CHD5, VAV2, NOP9,
MYOF, PLD1, EIF3B, COPE, E2F4, ZDHHC16, BOLA3, COMTD1, CENPBD2P, DARS1, CEP55, RUNDC3A, PRELID2, ELOVL1, NASP, CAST, COA7, RPP21, KLHL26

Low expression (848):
DHRS7B, MAP2K3, USP22, PRR4, RPRD1A, RAD50, GPR75-ASB3, ASB3, HDHD2, PRH1, GLCCI1, TAS2R14, KIN, GALNT1, ZSCAN30, KLHDC10, TOP2B, SOS1, C18orf32, TAF3, SLC4A1, ELMOD2, CREM, SPECC1, HS2ST1,
ACYP2, ZMYM4, SLC3A1, CSTPP1, LRRC27, ZNF248, ATP5F1C, LOC100506538, XRCC5, RASA1, THG1L, RBBP8, MEF2A, MBD5, CCDC13, ZNF428, TCAIM, UFC1, SRRM5, NFYA, LMBR1, COL4A3, ZNF271P, RMC1, MIR4742,
BBS4, LRRC37A3, TAS2R20, UBL7, TRAPPC8, IRAK1BP1, RNF146, DISP1, OSGEPL1, ATP7A, ZNF862, CAPS2, EPM2A, LOC645513, DYNC2LI1, URI1, ARB2A, BTBD1, SMAD2, STIM2, CDKL3, RGS5, KIFAP3, DUSP19, RAP1GDS1,
TNFSF4, CAB39L, GCSHP3, LMBR1L, CCNI, SAMTOR, LYSMD1, STXBP4, LOC644762, TXNL1, EEIG2, POT1, FBXL17, LOC100294033, MINAR1, LANCL1, CUL3, LOC440600, KIAA1328, ZNF397, GXYLT1, LOC100506606, ZBTB37, AZI2, MAML3,
MFF, ANKRD34A, ZBTB20, SNX16, TAB2, UBE2K, KANSL3, HEMK2, AHI1, LOC100507557, BMI1, SPATS2, FIG4, CBR4, DNASE1L2, METTL9, SEC22B, GARRE1, NAIP, CFAP44, ZNF565, TMEM64, RGL1, C2orf76, AKAP6,
SH3GLB1, SENP8, LOC646903, SAMD13, METTL25, PREPL, GATAD2B, LSMEM1, MANEA, ANKRA2, KANSL1L, E2F6, USP45, EID2, CARD8, PIKFYVE, DPY19L1P1, DIAPH2, HMGN5, EYS, TCAF1, LINC00471, NARS1, UNC13B, MRPL44,
ZNF24, CLHC1, WASF1, SEPTIN2, MARF1, MACIR, UBN2, ZSCAN32, TOR1AIP2, SCYL3, CAPZA2, FBXL4, ZNF227, PNRC2, LOC401052, DNAH7, MTFR1L, NMNAT1, G3BP2, KIF28P, RBBP4, SS18, TXNL4A, STXBP5, C2CD2L,
KIAA0825, AK9, SESN1, LOC654342, STARD7-AS1, ZNF25, LOC100132215, RNF138, TMX3, BCO2, MYH15, CA13, NDUFS1, PHTF1, HMG20A, BDNF-AS, EEF1AKMT1, PMCH, RIC8B, IQUB, DPY19L3, DCAF4L1, C18orf54, U2AF1L4, STK16,
IFT54, ALDH8A1, AP4B1, DRAM2, NSUN6, PROS1, LOC653739, MIR2277, STARD7, DCK, TBC1D10B, C1orf21, MIR641, CRELD1, RNGTT, WDR7, EIF1B, SMIM30, FGD5-AS1, RNPC3, PTP4A2, ATP5F1A, HOMER1, CDK13, GUSBP15,
CFAP53, GRIK1, PUM1, KLF12, LOC646778, LTN1, TMEM33, SYNC, ZKSCAN2, NDUFB10, LZIC, CCDC146, ABHD14A, OCIAD1, FKBP7, SNORD59B, DCPH1, TSPAN3, RPL17-C18orf32, YTHDF2, GNRHR, ABCG5, LAMTOR5, ARHGAP24, BDH2,
LCORL, FDX1, MIR4750, UBE3D, SNORD59A, TMEM231, C21orf91-OT1, NAPA-AS1, TPGS2, SLC2A13, LOC338667, COMMD3-BMI1, EXTL2, SACM1L, FAM229B, PRKACB, ID2-AS1, SEC24B-AS1, RFX7, SERINC1, FRY, HDDC2, ZNF575, AP4B1-AS1, TMED5,
TBC1D5, FBXO30, SSX2IP, SPHK2, TRIM24, GET1, ZNF75D, CIAO1, NPIPA1, HCST, NPRL3, LOC646471, TBC1D32, CAMKMT, MAPRE2, MIR3198-2, PLEKHM3, RAP2A, ZNF146, GLB1L, PPIP5K2, CCDC30, ZNF277, MED18, ZNF668,
GSTM1, KCNIP4, DDX6, DR1, SPATA1, LOC286437, PIK3C3, HAUS1, LOC100506674, ATP9B, PRDX3, OAZ2, MTPN, IMMP2L, LUZP6, STXBP3, APPBP2, SASH1, SPAST, AKIRIN1, NBEA, ANKMY1, TMEM50A, CTBS, LCLAT1,
SMARCAL1, TIMM21, STT3B, HIPK1, STX7, EIF4G3, REPIN1, PIP4K2A, DYRK4, AMY2B, MEAF6, SNORA29, METAP1, MSANTD4, WARS2, HSF2, E2F5, OSCP1, RELCH, PKIB, ENPP1, LOC100507487, MSANTD2, PPA2, GTF2H5,
AASDH, STAU2, ARMC2, COLGALT2, PIAS2, RHCE, CNOT4, ZNF184, CEP19, SESN3, C18ORF21, DENND4C, PIGN, PPAT, NSF, LCA5L, AFG1L, RARB, DET1, DCUN1D1, KHDRBS1, SELENOP, INO80C, ARK2N, ARHGEF12,
PAPSS1, SELENOF, AMZ2P1, KIAA0232, AGBL3, BCL2, SEC24B, SEMA6A, IER3IP1, NKIRAS1, DCTN5, ETFBKMT, DRC2, B3GNT2, ZCCHC2, ADNP2, STK36, ZNF444, C21orf91, ELOVL6, LOC654841, CELA2B, ZNF449, FAM227B, TSNAX-DISC1,
PPP1R8, LRRC17, PGRMC2, SCOC, CBLN3, PCNP, NR2F1, NUS1, EAF1, GDPGP1, DIXDC1, KLHL20, PARPBP, SCCPDH, ZNF236, LRRC46, LOC100129148, ATP6V1C2, TMX4, PDE6D, YPEL2, DRP2, POLG2, LINC00926, NCBP2,
SPAG17, LOC100128164, GNPDA2, SCFD2, RMRP, ZC3HC1, ZNF225, KCTD6, FBXO11, MCM9, LOC256880, EIF4E, SNX27, GTF3A, PLCH1, KIDINS220, MARK4, PIGF, ERCC8, PIGX, HSD17B14, LUC7L2, SPG21, SMARCAD1, EID1,
PCCB, CACYBP, ST7-AS2, COP1, PHF6, LEPROTL1, NEK7, CARF, GALNT10, RC3H1, ELP2, MLST8, COQ7, SNTB1, RCBTB1, THUMPD1, C6orf163, CORIN, IFT172, RBFA, EPG5, RNASEH1-DT, AMPD1, DRC12, BST1,
RRN3, PRORSD1P, GDAP2, SLC60A2, METTL15, RRM2B, NUDT9, SVIP, COLQ, PGD, NLK, MED28, TMEM168, CDC40, CERS6, CEP104, PIGP, CEPT1, GOLPH3L, CNOT6L, NIPSNAP2, NPRL2, SPATA17, LRRC39, GRSF1,
ATXN2, SSBP2, ZBTB44, ZNF45, AASDHPPT, ARHGEF26, RNF103, CLCC1, BFAR, TMT1A, CRACD, ZNF438, PRDX6, PEAK1, CAND1, KRABD5, RUMY2, PRPF38B, LOC283788, MGARP, CLGN, ZNF638, STRADA, ST7L, ZFAND2B,
CCDC148, HDAC2, ZNF546, ZNF764, SERPINI1, PHF13, RAPSN, PCBP1-AS1, WDR35, CCDC92, DYM, LNX1, SEPSECS-DT, CEP126, CSNK1G1, POGZ, RAB11FIP2, NGLY1, BCDIN3D-AS1, TMTC4, ZNF33A, TMT1B, ME2, TIGD1, FAR2,
LMO4, CACNB4, TBC1D19, RHBDD1, UQCC1, ETFDH, PDIA6, SATB1, MED23, GIGYF2, PIAS1, PAQR6, PIK3CA, MAN1A2, VPS8, ODAD1, ZNF260, NUP43, ZNF766, UGDH, ITGA7, LOC100132272, ZNF181, GKAP1, ABHD18,
GPR137C, SCOC-AS1, PAFAH1B2, CPSF3, ARHGAP42, CLYBL, SEC61A2, SETMAR, TAS1R3, APPL1, POLR2I, TMEM91, ZNF805, KBTBD3, SMG9, CDON, LRRC37A4P, ZNF226, FHIT, PPP2R1A, KCNIP2-AS1, SATL1, CTSK, RMND1, FBXO15,
ZNRD2-DT, DHX40, TRIM33, RNF144A, CAPN7, ZNF609, EXOG, LYG2, KIF2A, ALG9, NAALAD2, TBC1D17, SNORD35B, CCDC152, CD79A, NDUFA5, SEPHS2, EDRF1, ATP6AP1L, FAM20B, TTC17, SYNE1, SLC35D4, COMMD8, PPP5C,
BCLAF1, MRPS14, CCDC192, PSTK, SOS1-IT1, SPA17, BACE1-AS, PKD2, CRIPAK, IGIP, PPP1R2B, DNAI7, PDS5A, TRAPPC4, SLC9B2, RAB5A, ADCY10P1, COPS7B, ZNF566, BRAF, TM2D3, TRIM45, AHCYL2, TM4SF19-DYNLT2B, BBS12,
ATXN7L3B, TRIP12, C10orf88, EML6, PTER, CNST, LAP3, ARHGAP35, RNF2, KLHL3, TBCK, LINC01140, ATP6V0E2-AS1, TTLL3, EHBP1, ZNF407, G6PC3, SH3BGR, TTC33, ZNF704, THUMPD3, MLLT3, RAB5B, LOC100130691, XPR1,
SLC18A2, LOC728743, CHIC1, ZMYM6, UBA2, CYP2R1, SRSF8, ARL6, ZNF18, PECR, BAZ2B, PDCD4-AS1, TSEN2, FAM171B, CHD1L, GNB1, CEP20, B4GALT6, THAP2, FLVCR1, BCL9, ZNF263, ZNF576, TMCC1-DT, ZC3H6,
POLR3GL, ANKS1B, TNFRSF10C, TMEM106B, STARD3NL, SNORD20, GTF3C6, CAPZA1, DOCK11, CSDE1, SHPRH, MAP2K5, RUFY3, TFPT, LOC100127974, ATIC, TASOR, USO1, TAPT1, NEK10, POLR2B, ST7-OT3, GPBP1, ZNF644, PP2D1,
SMAD9, SZRD1, PAXIP1-DT, TSPAN12, MTMR10, SLC49A3, RWDD3, PGBD2, SLC26A4, NPAT, POLR3G, PAQR3, SSPOP, IFT88, EDEM3, L3MBTL3, JRKL, HNRNPR, UBE4B, MSRB2, PAXIP1-AS2, MSL1, ZNF616, LARP4B, IBTK,
SIRAL1, SPRED3, TMEM161B-DT, SATB2, CELF6, NT5DC1, USP7, SMPDL3A, MKLN1, TMEM232, FTL, ACBD5, DNAAF4, RP2, NDUFA10, DPY19L1, ADCY10, ABCD3, AVL9, DNAJB4, ACVR2A, LOC100506124, PEX12, DECR2, ACP1,
BPTF, HVCN1, MALT1, MEIG1, ERN2, NPC1, CDC16, C2orf81, ATG10, UBFD1, C1orf220, FIP1L1, KLHL8, BLOC1S4, PAF1, HABP4, ASB14, MAP3K7, NAPA, KCNAB1, PTGR2, SEPSECS, ZNF527, TBC1D9, MANF,
MDH1B, MAGIX, PRICKLE4, DNAI4, STX17-AS1, RFESD, CCNT2-AS1, LSM8, NKAPD1, SLIT2, SEC22C, PPIL4, TSHZ1, VPS54, THEM4, WDR3, DDHD1, SLC30A9, MXRA8, PABIR2, SLX1A-SULT1A3, PCMTD1, PAFAH2, RALGAPB, PIWIL4,
RNF32, SLC35A1, CEBPZOS, ZUP1, SEMA6C, GSK3A, ITPR1, CPLANE2, STAM, PDE6B, KPNA5, NUCB1, S100PBP, PLCB4, KDELR1, FNDC3A, MT-ND6, PARN, ORC3, NADK, MEX3C, SGK2, IDH1
